Organism: Homo sapiens
Source: DisGeNET, all sources
Class: Disease or Syndrome

Score 0.1 to 0.3 (5):
FBN1, CBS, LOXL1, TFAP2A, CHRDL1

Score below 0.1, mostly text-mined (4):
- CRYGS (crystallin gamma S)
- PAX6 (paired box 6)
- P3H2 (prolyl 3-hydroxylase 2)
- VSX2 (visual system homeobox 2)

Disease: Lens Subluxation
UMLS: C0023316
